GO term: phagophore assembly site membrane
Species: Rattus norvegicus
Database: Gene Ontology annotations
Description: A cellular membrane associated with the phagophore assembly site.
Identifier: GO:0034045
Synonyms: PAS membrane
Parent terms: is a membrane; part of phagophore assembly site
Child terms with annotated genes: extrinsic component of phagophore assembly site membrane (1)
Aspect: cellular component
Evidence codes: EXP inferred from experiment; IBA biological aspect of ancestor; IEA electronic annotation; ISO sequence orthology; ISS sequence or structural similarity

Genes annotated directly (11):
- Atg13 (autophagy related 13): is active in, ISO
- Atg14 (autophagy related 14): located in, ISS; IEA; ISO
- Atg16l2 (autophagy related 16-like 2): located in, ISO
- Atg5 (autophagy related 5): is active in, IBA | located in, ISS; IEA; ISO
- Atg9a (autophagy related 9A): located in, ISS; IEA; ISO
- Rab1b (RAB1B, member RAS oncogene family): located in, ISS; IEA; ISO
- Rab7a (RAB7A, member RAS oncogene family): located in, ISO
- Stbd1 (starch binding domain 1): located in, EXP PMID:20810658; IEA; ISO
- Ulk3 (unc-51 like kinase 3): is active in, IBA
- Wdr45 (WD repeat domain 45): is active in, IBA
- Wipi2 (WD repeat domain, phosphoinositide interacting 2): is active in, IBA | located in, ISS; IEA; ISO

Genes annotated directly: located in, IEA; ISO (4):
- Atg2a (autophagy related 2A)
- Atg2b (autophagy related 2B)
- Atg9b (autophagy related 9B)
- Rab33b (RAB33B, member RAS oncogene family)

Genes annotated directly: is active in, IBA | located in, IEA; ISO (6):
- Rb1cc1 (RB1-inducible coiled-coil 1)
- Ulk1 (unc-51 like autophagy activating kinase 1)
- Wipi1 (WD repeat domain, phosphoinositide interacting 1)
- Ulk2 (unc-51 like autophagy activating kinase 2)
- Atg16l1 (autophagy related 16-like 1)
- Atg12 (autophagy related 12)
